Organism: Danio rerio
Source: FishEnrichr library Phenotype GeneRIF
Set type: genes linked to the term through PubMed papers that mention both

Genes (16):
192346 apela aplnra aplnrb cxcr4a dre-mir-430b-10 gdf3 lft1 lft2 ndr1 ndr2 net1 osr1 rnf111 siah2l tdgf1

Set: mesendoderm development
